Organism: Xenopus tropicalis
Source: Alliance of Genome Resources disease annotations
Evidence codes: IEA electronic annotation

Associated genes (32):
- cadm2 (cell adhesion molecule 2): implicated via orthology, IEA based on CADM2 (Hsa)
- tubb1 (tubulin beta 1 class VI): implicated via orthology, IEA based on TUB2 (Sce)
- akt2 (v-akt murine thymoma viral oncogene homolog 2): marker via orthology, IEA based on AKT2 (Hsa)
- anxa1.3 (annexin A1 gene 3): marker via orthology, IEA based on ANXA1 (Hsa)
- brd7 (bromodomain containing 7): marker via orthology, IEA based on BRD7 (Hsa)
- mre11 (MRE11 homolog, double strand break repair nuclease): marker via orthology, IEA based on MRE11 (Hsa)
- il16 (interleukin 16): marker via orthology, IEA based on IL16 (Hsa)
- akt1 (AKT serine/threonine kinase 1): marker via orthology, IEA based on AKT1 (Hsa)
- tubb4a (tubulin beta 4A class IVa): implicated via orthology, IEA based on TUB2 (Sce)
- LOC100490385 (glutathione S-transferase P 1): implicated via orthology, IEA based on GSTP1 (Hsa)
- slc7a5 (solute carrier family 7 member 5): marker via orthology, IEA based on SLC7A5 (Hsa)
- anxa1 (annexin A1 gene 1): marker via orthology, IEA based on ANXA1 (Hsa)
- mmp1 (matrix metallopeptidase 1): implicated via orthology, IEA based on MMP1 (Hsa)
- atrx (ATRX chromatin remodeler): marker via orthology, IEA based on ATRX (Hsa)
- hras (HRas proto-oncogene, GTPase): implicated via orthology, IEA based on Hras (Mmu)
- pcmt1 (protein-L-isoaspartate (D-aspartate) O-methyltransferase): marker via orthology, IEA based on PCMT1 (Hsa)
- camk2g (calcium/calmodulin dependent protein kinase (CaM kinase) II gamma): marker via orthology, IEA based on CAMK2G (Hsa)
- nf1 (neurofibromin 1): marker via orthology, IEA based on NF1 (Hsa)
- nedd8 (neural precursor cell expressed, developmentally down-regulated 8): marker via orthology, IEA based on NEDD8 (Hsa)
- kras (KRAS proto-oncogene, GTPase): implicated via orthology, IEA based on KRAS (Hsa)
- braf (B-Raf proto-oncogene, serine/threonine kinase): implicated via orthology, IEA based on BRAF (Hsa)
- tubb2b (tubulin beta 2B class IIb): implicated via orthology, IEA based on TUB2 (Sce)
- dok2 (docking protein 2): marker via orthology, IEA based on DOK2 (Hsa)
- tubb (tubulin beta class I): implicated via orthology, IEA based on TUB2 (Sce)
- LOC101730710 (glutathione S-transferase P 1): implicated via orthology, IEA based on GSTP1 (Hsa)
- ccnd1 (cyclin D1): marker via orthology, IEA based on CCND1 (Hsa)
- gstm1 (glutathione S-transferase mu 1): implicated via orthology, IEA based on GSTM1 (Hsa)
- tubb4b (tubulin beta 4B class IVb): implicated via orthology, IEA based on TUB2 (Sce)
- adgrb1 (adhesion G protein-coupled receptor B1): marker via orthology, IEA based on ADGRB1 (Hsa)
- tubb6 (tubulin beta 6 class V): implicated via orthology, IEA based on TUB2 (Sce)
- fubp1 (far upstream element binding protein 1): marker via orthology, IEA based on FUBP1 (Hsa)
- tubb3 (tubulin beta 3 class III): implicated via orthology, IEA based on TUB2 (Sce)

Further genes annotated to more specific terms (131):
- actr3 (ARP3 actin-related protein 3 homolog)
- adgrl4 (adhesion G protein-coupled receptor L4)
- alk (ALK receptor tyrosine kinase)
- alkal1 (ALK and LTK ligand 1)
- alkal2 (ALK and LTK ligand 2)
- alox5ap (arachidonate 5-lipoxygenase activating protein)
- apc (adenomatous polyposis coli)
- arc3 (amphibian RCA protein 3)
- arid1a (AT-rich interaction domain 1A)
- arid1b (AT-rich interaction domain 1B)
- arrb2 (arrestin beta 2)
- aspm (abnormal spindle microtubule assembly)
- bag3 (BAG cochaperone 3)
- becn1 (beclin 1, autophagy related)
- bpi (bactericidal permeability increasing protein (provisional))
- bpi5 (bactericidal permeability increasing protein 5)
- bpil (bactericidal permeability increasing protein like)
- brca2 (BRCA2, DNA repair associated)
- cbx6 (chromobox 6)
- cbx7 (chromobox 7)
- cbx8 (chromobox 8)
- cdk4 (cyclin-dependent kinase 4)
- cdk6 (cyclin-dependent kinase 6)
- cdkn2b (cyclin-dependent kinase inhibitor 2B)
- chaf1a (chromatin assembly factor 1 subunit A)
- chaf1b (chromatin assembly factor 1 subunit B)
- cpe (carboxypeptidase E)
- cpeb1 (cytoplasmic polyadenylation element binding protein 1)
- ctnnb1 (catenin beta 1)
- ctsb (cathepsin B)
- ctsh (cathepsin H)
- ddx3x (DEAD-box helicase 3 X-linked)
- dmbt1l
- e2f1 (E2F transcription factor 1)
- eef2 (eukaryotic translation elongation factor 2, gene 1)
- eef2.2 (eukaryotic translation elongation factor 2, gene 2)
- egf (epidermal growth factor)
- elp1 (elongator acetyltransferase complex subunit 1)
- enpp1 (ectonucleotide pyrophosphatase/phosphodiesterase 1)
- ezh2 (enhancer of zeste 2 polycomb repressive complex 2 subunit)
- fabp3 (fatty acid binding protein 3)
- fas (Fas cell surface death receptor)
- fxn (frataxin)
- gas7 (growth arrest specific 7)
- gpr161 (G protein-coupled receptor 161)
- gstt1 (glutathione S-transferase theta 1)
- hif1a (hypoxia inducible factor 1 subunit alpha)
- idh1 (isocitrate dehydrogenase 1 (NADP+))
- ifng (interferon gamma)
- igf1r (insulin like growth factor 1 receptor)
- kcnc2 (potassium channel, voltage gated Shaw related subfamily C, member 2)
- kdm1b (lysine (K)-specific demethylase 1B)
- kdm4b (lysine (K)-specific demethylase 4B)
- kdm4c (lysine (K)-specific demethylase 4C)
- kdr (kinase insert domain receptor)
- kif1b (kinesin family member 1B)
- l1cam (L1 cell adhesion molecule)
- lin28b (lin-28 homolog B)
- llgl1 (LLGL1, scribble cell polarity complex component)
- llgl2 (LLGL2, scribble cell polarity complex component)
- LOC100490072
- LOC101731804 (collagenase 3-like)
- LOC116408033 (interferon omega-1-like)
- LOC116408605 (interstitial collagenase-like)
- LOC116408897 (collagenase 3-like)
- LOC116408899 (collagenase 3-like)
- LOC116410964 (HEAT repeat-containing protein 1-like)
- lrrc32 (leucine rich repeat containing 32, gene 1)
- ltk (leukocyte receptor tyrosine kinase)
- lztr1 (leucine zipper like post translational regulator 1)
- map1lc3a (microtubule associated protein 1 light chain 3 alpha)
- mapk1 (mitogen-activated protein kinase 1)
- mdm2 (MDM2 proto-oncogene)
- mgmt (O-6-methylguanine-DNA methyltransferase)
- mmp2 (matrix metallopeptidase 2)
- mmp7 (matrix metallopeptidase 7)
- mmp9.2 (matrix metallopeptidase 9 gene 2)
- mtfp1 (mitochondrial fission process 1)
- mtr (5-methyltetrahydrofolate-homocysteine methyltransferase)
- mycn (MYCN proto-oncogene, bHLH transcription factor)
- ncam1 (neural cell adhesion molecule 1)
- ndrg4 (NDRG family member 4)
- nfkbia (NFKB inhibitor alpha)
- nkain2 (Sodium/potassium transporting ATPase interacting 2)
- nme2 (NME/NM23 nucleoside diphosphate kinase 2)
- nodal (nodal growth differentiation factor)
- nodal1 (nodal homolog 1)
- nodal2 (nodal homolog 2)
- nodal3.2 (nodal homolog 3, gene 2)
- nodal3.4 (nodal homolog 3, gene 4)
- nodal5 (nodal homolog 5)
- nodal5.4 (nodal homolog 5, gene 4)
- nodal5.5 (nodal homolog 5, gene 5)
- nodal6 (nodal homolog 6)
- nras (neuroblastoma RAS viral (v-ras) oncogene homolog)
- nsd1 (nuclear receptor binding SET domain protein 1)
- ntrk1 (neurotrophic receptor tyrosine kinase 1)
- pdgfb (platelet derived growth factor subunit B)
- pdgfra (platelet derived growth factor receptor alpha)
- pdgfrb (platelet-derived growth factor receptor, beta polypeptide)
- pdpn (podoplanin)
- pecam1 (platelet and endothelial cell adhesion molecule 1)
- phox2b (paired like homeobox 2B)
- pik3cb (phosphatidylinositol-4,5-bisphosphate 3-kinase catalytic subunit beta)
- pik3r1 (phosphoinositide-3-kinase regulatory subunit 1)
- pole (polymerase (DNA directed), epsilon, catalytic subunit)
- ptch1 (patched 1)
- ptch2 (patched 2)
- ptgs1 (prostaglandin-endoperoxide synthase 1)
- ptgs2 (prostaglandin-endoperoxide synthase 2)
- ptn (pleiotrophin)
- ptprb (protein tyrosine phosphatase, receptor type B)
- rb1 (retinoblastoma 1)
- rpl35a (ribosomal protein L35a)
- rpl5 (ribosomal protein L5)
- rtel1 (regulator of telomere elongation helicase 1)
- scnn1a (sodium channel, non voltage gated 1 alpha subunit)
- serpinf1 (serpin peptidase inhibitor, clade F (alpha-2 antiplasmin, pigment epithelium derived factor), member 1)
- smo (smoothened, frizzled class receptor)
- sncg (synuclein gamma)
- snrpe (small nuclear ribonucleoprotein polypeptide E)
- stat3 (signal transducer and activator of transcription 3 gene 1)
- stat3.2 (signal transducer and activator of transcription 3, gene 2)
- stat5b (signal transducer and activator of transcription 5B)
- sufu (SUFU negative regulator of hedgehog signaling)
- tnc (tenascin C)
- tp53 (tumor protein p53)
- tp73 (tumor protein p73)
- tsc2 (TSC complex subunit 2)
- usp22 (ubiquitin specific peptidase 22)
- xrcc1 (X-ray repair complementing defective repair in Chinese hamster cells 1)

Disease: malignant astrocytoma
A malignant glioma that is has material basis in astrocyte cells, a type of star-shaped glial cell, located in the brain and spinal cord.
Identifier: DOID:3069
Synonyms: astrocytic glioma; astrocytic gliomas; astrocytic tumor; astrocytoma; astrocytoma, no ICD-O subtype; astrocytomas
Parent terms: is a high grade glioma; is a cerebrum cancer
Child terms with annotated genes: melanoma and neural system tumor syndrome (1); glioblastoma (77); anaplastic astrocytoma (2); childhood astrocytic tumor (1); pilocytic astrocytoma (1); fibrillary astrocytoma (1); astroblastoma (68)
